# PIP(18:1(9Z)/18:3(6Z,9Z,12Z))

Organism: Homo sapiens
Source: Harmonizome dataset HMDB Metabolites of Enzymes
Set type: metabolite
Association: protein-metabolite associations by manual literature curation
Measurement: association by literature curation

Genes (80):
ACAP1, ASAP1, ATP10A, ATP10B, ATP10D, ATP11A, ATP11B, ATP11C, ATP8A1, ATP8A2, ATP8B1, ATP8B2, ATP8B3, ATP8B4, ATP9A, CAVIN2, INPP5D, INPPL1, PIGA, PIGB, PIGC, PIGF, PIGG, PIGH, PIGL,
PIGM, PIGN, PIGO, PIGQ, PIGS, PIGT, PIGU, PIGV, PIGW, PIGX, PIGY, PIGZ, PIK3C3, PIK3CA, PIK3CB, PIK3CD, PIK3CG, PIP4P1, PIP4P2, PISD, PITPNA, PITPNB, PITPNC1, PITPNM1, PITPNM2,
PITPNM3, PLA1A, PLCB1, PLCB2, PLCB3, PLCB4, PLCD1, PLCD3, PLCD4, PLCE1, PLCG1, PLCG2, PLCH1, PLCH2, PLCXD1, PLCXD2, PLCXD3, PLCZ1, PLEKHA8, PLSCR1, PLSCR2, PLSCR3, PLSCR4, PLSCR5, PLTP,
PREX1, PTDSS1, PTDSS2, PTEN, TPTE2

Link: http://www.hmdb.ca/metabolites/HMDB09982
